microRNA set: NONMMUG028798
Species: Mus musculus
Database: miEAA, NPInter mature

microRNAs (1):
- mmu-miR-384-3p
